Aerocyte, Lung
Mus musculus, CellMarker 2.0

Cell Ontology: CL:4028003
Papers: Integrated Single-Cell Atlas of Endothelial Cells of the Human Lung. Circulation 2021 (PMID 34030460)
Tissue: Lung
Condition: normal

Marker genes (9):
- Rgs6 (regulator of G-protein signaling 6): experiment (PMID 34030460)
- Tbx2 (T-box 2): experiment (PMID 34030460)
- Emp2 (epithelial membrane protein 2): experiment (PMID 34030460)
- Ackr2 (atypical chemokine receptor 2): experiment (PMID 34030460)
- Ednrb (endothelin receptor type B): experiment (PMID 34030460)
- Abcc3 (ATP-binding cassette, sub-family C member 3): experiment (PMID 34030460)
- Igfbp7 (insulin-like growth factor binding protein 7): experiment (PMID 34030460)
- Chst1 (carbohydrate sulfotransferase 1): experiment (PMID 34030460)
- Fibin (fin bud initiation factor homolog (zebrafish)): experiment (PMID 34030460)
